Organism: Danio rerio
Source: FishEnrichr library Phenotype GeneRIF Predicted zscore
Set type: genes predicted for the term from their co-expression with genes already linked to it

Genes (84):
nkx2-5, ltbp3, tgfb3, mvp, kcnh6a, msrb3, tbx5a, cavin1b, myo18ab, nme2b.2, styxl2, trim63a, fxyd3, zeb1b, unc45b, cmlc1, gata5, itgb1a, pgk1, ahr2, aqp8a.1, gas6, ccdc80, stac3, actc2,
tmod4, flncb, vclb, igf2b, sdc2, lrrc39, trpv4, mef2ca, tgfb2, myh10, tnnt2a, epas1b, avpr1aa, myo1cb, myo18aa, gna12a, smad1, cav1, gpib, rhoua, pkd2, actn3a, pdlim7, dlst, rbm24a,
tbx20, il6st, mylpfa, atp1b1a, jam3b, popdc2, macf1a, cdh5, svep1, gapdh, dtnba, hspb11, mcamb, nppa, itga5, kank2, vdac2, rnf207b, atp1a2a, myo1ea, ppp2r3a, smyd1b, foxo4, heg1, angptl2b,
dusp6, nppb, rock2a, bmp10, hspb7, zbtb4, cav3, mylk3, mustn1b

Set: muscle cell cellular homeostasis
